U4/U6 x U5 tri-snRNP complex
Macaca mulatta, Gene Ontology annotations

A ribonucleoprotein complex that is formed by the association of the U4/U6 and U5 snRNPs.

Identifier: GO:0046540
Synonyms: U4/U6.U5 snRNP complex
Parent terms: is a spliceosomal tri-snRNP complex
Aspect: cellular component
Evidence codes: IBA biological aspect of ancestor; IEA electronic annotation

Genes annotated directly: part of, IBA; IEA (9):
SNRPE, LSM3, LSM6, EFTUD2, SNRPB, PRPF4, TXNL4A, LOC719351, SNRPD2

Genes annotated directly: part of, IEA (13):
PRPF31, LSM4, DDX23, USP39, LSM7, SNRNP40, SNRNP27, SNRNP200, RBM42, PRPF8, PPIH, SNRPD1, SNRPG

Genes annotated directly: part of, IBA (6):
- A0A1D5R225
- A0A5F7ZYR7
- A0A5F8ABQ2
- LSM2 (LSM2 homolog, U6 small nuclear RNA and mRNA degradation associated)
- SNRPN (small nuclear ribonucleoprotein polypeptide N)
- ZMAT2 (zinc finger matrin-type 2)

Genes annotated directly: part of, IEA; IBA (6):
PRPF3 SART1 LSM5 SNU13 TXNL4B LSM8
